MP_THICK_DERMAL_LAYER
Mus musculus, MSigDB 2026.2.Mm, Mammalian Phenotype Ontology

increased depth of the dermis

Exact source: MP:0001245

Members (20):
Stim1, Flt4, Col3a1, Rassf9, Socs2, Col1a1, Acer1, Scd1, Tnfaip3, Dsg4, Il22, Mpzl3, Trp63, Relb, Fbn1, Egr1, Il1rn, Ctsl, Cd19, Hr
